Set: alpha-linolenic (omega3) and linoleic (omega6) acid metabolism
Species: Homo sapiens
Database: Harmonizome dataset Reactome Pathways 2014
Link: http://www.reactome.org/PathwayBrowser/#/R-HSA-2046104
Set type: pathway

Genes (11):
- ABCD1 (ATP binding cassette subfamily D member 1)
- ELOVL2 (ELOVL fatty acid elongase 2)
- ACOX1 (acyl-CoA oxidase 1)
- FADS2 (fatty acid desaturase 2)
- ELOVL5 (ELOVL fatty acid elongase 5)
- ACOT8 (acyl-CoA thioesterase 8)
- HSD17B4 (hydroxysteroid 17-beta dehydrogenase 4)
- ACAA1 (acetyl-CoA acyltransferase 1)
- FADS1 (fatty acid desaturase 1)
- SCP2 (sterol carrier protein 2)
- ACSL1 (acyl-CoA synthetase long chain family member 1)
